GO term: glutamate formimidoyltransferase activity
Species: Mus musculus
Database: Gene Ontology annotations
Description: Catalysis of the reaction: 5-formimidoyltetrahydrofolate + L-glutamate = tetrahydrofolate + N-formimidoyl-L-glutamate.
Identifier: GO:0030409
Synonyms: glutamate formiminotransferase activity
Parent terms: is a hydroxymethyl-, formyl- and related transferase activity
Aspect: molecular function
Evidence codes: IBA biological aspect of ancestor; IEA electronic annotation; ISO sequence orthology; TAS traceable author statement

Genes annotated directly (1):
- Ftcd (formiminotransferase cyclodeaminase): enables, TAS PMID:10773664; IEA; IBA; ISO
